Organism: Macaca mulatta
Source: Gene Ontology annotations
Aspect: biological process
Evidence codes: ISS sequence or structural similarity

Genes annotated directly: involved in, ISS (4):
EGFR GAS6 GPER1 PPIA

Further genes annotated to more specific terms (4):
- HMGA2 (high mobility group AT-hook 2)
- LEP (leptin)
- B7
- IL15 (interleukin 15)

GO term: positive regulation of protein phosphorylation
Any process that activates or increases the frequency, rate or extent of addition of phosphate groups to amino acids within a protein.
Identifier: GO:0001934
Synonyms: positive regulation of protein amino acid phosphorylation; up regulation of protein amino acid phosphorylation; up-regulation of protein amino acid phosphorylation; upregulation of protein amino acid phosphorylation
Parent terms: is a regulation of protein phosphorylation; is a positive regulation of protein modification process; is a positive regulation of phosphorylation
Regulates: positively regulates protein phosphorylation
Child terms with annotated genes: positive regulation of protein kinase activity (4); positive regulation of peptidyl-tyrosine phosphorylation (2)
